Organism: Mus musculus
Source: RegNetwork

Targets (66):
- C1qbp (complement component 1, q subcomponent binding protein)
- Ccar1 (cell division cycle and apoptosis regulator 1)
- Cdc40 (cell division cycle 40)
- Clp1 (CLP1, cleavage and polyadenylation factor I subunit)
- Cpsf1 (cleavage and polyadenylation specific factor 1)
- Cpsf2 (cleavage and polyadenylation specific factor 2)
- Cpsf3 (cleavage and polyadenylation specificity factor 3)
- Cpsf7 (cleavage and polyadenylation specific factor 7)
- Cstf2 (cleavage stimulation factor, 3' pre-RNA subunit 2)
- Cstf3 (cleavage stimulation factor, 3' pre-RNA, subunit 3)
- Dhx38 (DEAH-box helicase 38)
- Dhx9 (DExH-box helicase 9)
- Eftud2 (elongation factor Tu GTP binding domain containing 2)
- Gtf2f1 (general transcription factor IIF, polypeptide 1)
- Gtf2f2 (general transcription factor IIF, polypeptide 2)
- Hnrnpa0 (heterogeneous nuclear ribonucleoprotein A0)
- Hnrnpa1 (heterogeneous nuclear ribonucleoprotein A1)
- Hnrnpa2b1 (heterogeneous nuclear ribonucleoprotein A2/B1)
- Hnrnpf (heterogeneous nuclear ribonucleoprotein F)
- Hnrnpu (heterogeneous nuclear ribonucleoprotein U)
- Hnrnpul1 (heterogeneous nuclear ribonucleoprotein U-like 1)
- Lsm2 (LSM2 homolog, U6 small nuclear RNA and mRNA degradation associated)
- Ncbp1 (nuclear cap binding protein subunit 1)
- Ncbp2 (nuclear cap binding protein subunit 2)
- Nxf1 (nuclear RNA export factor 1)
- Pcbp1 (poly(rC) binding protein 1)
- Pcbp2 (poly(rC) binding protein 2)
- Polr2b (polymerase (RNA) II (DNA directed) polypeptide B)
- Polr2d (polymerase (RNA) II (DNA directed) polypeptide D)
- Polr2e (polymerase (RNA) II (DNA directed) polypeptide E)
- Polr2f (polymerase (RNA) II (DNA directed) polypeptide F)
- Polr2g (polymerase (RNA) II (DNA directed) polypeptide G)
- Polr2h (polymerase (RNA) II (DNA directed) polypeptide H)
- Polr2i (polymerase (RNA) II (DNA directed) polypeptide I)
- Polr2j (polymerase (RNA) II (DNA directed) polypeptide J)
- Polr2k (polymerase (RNA) II (DNA directed) polypeptide K)
- Polr2l (polymerase (RNA) II (DNA directed) polypeptide L)
- Prpf4 (pre-mRNA processing factor 4)
- Prpf6 (pre-mRNA splicing factor 6)
- Prpf8 (pre-mRNA processing factor 8)
- Rbm5 (RNA binding motif protein 5)
- Sf3a1 (splicing factor 3a, subunit 1)
- Sf3a3 (splicing factor 3a, subunit 3)
- Sf3b1 (splicing factor 3b, subunit 1)
- Sf3b2 (splicing factor 3b, subunit 2)
- Sf3b3 (splicing factor 3b, subunit 3)
- Sf3b4 (splicing factor 3b, subunit 4)
- Sf3b5 (splicing factor 3b, subunit 5)
- Sf3b6 (splicing factor 3B, subunit 6)
- Smc1a (structural maintenance of chromosomes 1A)
- Snrnp200 (small nuclear ribonucleoprotein 200 (U5))
- Snrnp40 (small nuclear ribonucleoprotein 40 (U5))
- Snrnp70 (small nuclear ribonucleoprotein 70 (U1))
- Snrpa1 (small nuclear ribonucleoprotein polypeptide A')
- Snrpd1 (small nuclear ribonucleoprotein D1)
- Snrpd3 (small nuclear ribonucleoprotein D3)
- Snrpf (small nuclear ribonucleoprotein polypeptide F)
- Snrpg (small nuclear ribonucleoprotein polypeptide G)
- Srpk1 (serine/arginine-rich protein specific kinase 1)
- Srsf1 (serine and arginine-rich splicing factor 1)
- Srsf11 (serine and arginine-rich splicing factor 11)
- Srsf6 (serine and arginine-rich splicing factor 6)
- Sugp1 (SURP and G patch domain containing 1)
- U2af1 (U2 small nuclear ribonucleoprotein auxiliary factor (U2AF) 1)
- U2af2 (U2 small nuclear ribonucleoprotein auxiliary factor (U2AF) 2)
- Upf3b (UPF3 regulator of nonsense transcripts homolog B (yeast))

Regulator: Srsf9 (serine and arginine-rich splicing factor 9)
